# TWIST1 (twist family bHLH transcription factor 1)

Organism: Homo sapiens
Source: RegNetwork

Targets (43):
AKR1C2, AKT2, ATM, BCL2, BMI1, CD44, CDH1, CDH2, CTPS1, DKK1, DNM3, EP300, ERBB3, ESR1, F2R, FN1, FOS, GDF15, GLI3, HOXA5, ICAM1, ILK, ITGB1, KAT2B, KLF17,
MAPK1, MAPK3, MMP1, MMP2, MYB, MYOD1, NF1, NR2F1, PFDN4, RAP1A, RBL2, RELA, RUNX2, SRPX, TCF3, TIMP1, TWIST1, YBX1
